# adult garland cell

Organism: Drosophila melanogaster
Source: Alliance of Genome Resources curated wild-type expression

Large binucleate garland cell of the adult.

Genes expressed here (5):
- Tsf1 (Transferrin 1): (adult stage, immunohistochemistry) PMID:35781032
- LpR1 (Lipophorin receptor 1): (adult stage, immunohistochemistry) PMID:19557185
- LpR2 (Lipophorin receptor 2): (adult stage, immunohistochemistry) PMID:19557185
- sns (sticks and stones): (adult stage, immunohistochemistry) PMID:18971929
- kirre (kin of irre): (adult stage, immunohistochemistry) PMID:18971929

Identifier: FBbt:00003183
Parent terms: is a garland cell; part of adult excretory system
